alpha thalassemia
Drosophila melanogaster, Alliance of Genome Resources disease annotations

A thalassemia involving the genes HBA1and HBA2 hemoglobin genes.

Identifier: DOID:1099
Synonyms: alpha thalassaemia; alpha-thalassemia and related diseases; alpha-Thalassemias; A-Thalassemia
Parent terms: is a thalassemia
Child terms with annotated genes: alpha thalassemia-X-linked intellectual disability syndrome (1); hemoglobin H disease (1); alpha-thalassemia myelodysplasia syndrome (1); Hydrops Fetalis (4)
Evidence codes: IEA electronic annotation

Associated genes (2):
- glob1 (globin 1): marker via orthology, IEA based on HBA1 (Hsa), HBA2 (Hsa) | implicated via orthology, IEA based on HBA2 (Hsa); IEA based on HBA1 (Hsa), HBA2 (Hsa), HBB (Hsa), Hba-a1 (Rno)
- Gpxl (Glutathione peroxidase-like): implicated via orthology, IEA based on GPX1 (Hsa)

Further genes annotated to more specific terms (5):
- Eph (Eph receptor tyrosine kinase)
- LBR (Lamin B receptor)
- Piezo (piezo)
- Pzl (Piezo-like)
- XNP (XNP)
